Organism: Homo sapiens
Source: Rat Genome Database disease ontology annotations
Evidence codes: EXP inferred from experiment; IAGP association of genotype and phenotype

Genes annotated directly (2):
- MOCS2: IAGP from ClinVar PMID:16021469; IAGP from ClinVar PMID:25709896
- MOCS1: EXP from CTD

Further genes annotated to more specific terms (2):
- GPHN (gephyrin)
- MOCS3

Disease: molybdenum cofactor deficiency
A metal metabolism disease characterized by encephalopathy that worsens over time resulting from the absence of molybdenum cofactor which leads to accumulation of toxic levels of sulphite and neurological damage.
Identifier: DOID:0111165
Synonyms: combined deficiency of sulfite oxidase, xanthine dehydrogenase and aldehyde oxidase; COMBINED MOLYBDOFLAVOPROTEIN ENZYME DEFICIENCY; MOCOD
Parent terms: is a metal metabolism disorder
Child terms with annotated genes: molybdenum cofactor deficiency type B (2); molybdenum cofactor deficiency type A (2); molybdenum cofactor deficiency type C (1); Molybdenum cofactor deficiency, type B2 (1)
